Wnt signaling pathway involved in midbrain dopaminergic neuron differentiation
Homo sapiens, miEAA, miRPathDB GO Biological process mature

microRNAs (2):
hsa-miR-624-3p, hsa-miR-181a-5p
